Organism: Homo sapiens
Source: Harmonizome dataset Sanger Dependency Map Cancer Cell Line Proteomics
Set type: cell line
Association: gene-cell line associations by differential expression of genes across cell lines
Measurement: protein expression by mass spectrometry

Higher abundance (100):
- ACSL4 (acyl-CoA synthetase long chain family member 4)
- ACTR1A (actin related protein 1A)
- ADAMTS1 (ADAM metallopeptidase with thrombospondin type 1 motif 1)
- AGTPBP1 (ATP/GTP binding carboxypeptidase 1)
- ANLN (anillin, actin binding protein)
- APOOL (apolipoprotein O like)
- ARF4 (ARF GTPase 4)
- ARL2 (ARF like GTPase 2)
- ARMCX3 (armadillo repeat containing X-linked 3)
- ASPM (assembly factor for spindle microtubules)
- ATF4 (activating transcription factor 4)
- ATP11C (ATPase phospholipid transporting 11C (ATP11C blood group))
- BAK1 (BCL2 antagonist/killer 1)
- BLM (BLM RecQ like helicase)
- C1orf122 (chromosome 1 open reading frame 122)
- CASKIN2 (CASK interacting protein 2)
- CDC42 (cell division cycle 42)
- CEBPE (CCAAT enhancer binding protein epsilon)
- CHD8 (chromodomain helicase DNA binding protein 8)
- COPS6 (COP9 signalosome subunit 6)
- COPS7A (COP9 signalosome subunit 7A)
- COQ6 (coenzyme Q6, monooxygenase)
- CUL4B (cullin 4B)
- DDAH1 (dimethylarginine dimethylaminohydrolase 1)
- DOCK7 (dedicator of cytokinesis 7)
- DYNC1H1 (dynein cytoplasmic 1 heavy chain 1)
- DYNC2H1 (dynein cytoplasmic 2 heavy chain 1)
- EMD (emerin)
- ERGIC3 (ERGIC and golgi 3)
- FCF1 (FCF1 rRNA-processing protein)
- FHL1 (four and a half LIM domains 1)
- FILIP1L (filamin A interacting protein 1 like)
- FLNA (filamin A)
- FLNC (filamin C)
- GANAB (glucosidase II alpha subunit)
- GBE1 (1,4-alpha-glucan branching enzyme 1)
- GBF1 (golgi brefeldin A resistant guanine nucleotide exchange factor 1)
- GUSB (glucuronidase beta)
- HBS1L (HBS1 like translational GTPase)
- HMGN2 (high mobility group nucleosomal binding domain 2)
- HPRT1 (hypoxanthine phosphoribosyltransferase 1)
- HSP90AA4P (heat shock protein 90 alpha family class A member 4, pseudogene)
- IGFBP3 (insulin like growth factor binding protein 3)
- IPO5 (importin 5)
- IPO8 (importin 8)
- IQGAP2 (IQ motif containing GTPase activating protein 2)
- KIF16B (kinesin family member 16B)
- KIF4A (kinesin family member 4A)
- KMT2D (lysine methyltransferase 2D)
- KPNA6 (karyopherin subunit alpha 6)
- LAMB3 (laminin subunit beta 3)
- LMO7 (LIM domain 7)
- LOC100129924
- LPCAT1 (lysophosphatidylcholine acyltransferase 1)
- LSS (lanosterol synthase)
- MDK (midkine)
- MED29 (mediator complex subunit 29)
- MEF2B (myocyte enhancer factor 2B)
- MZT1 (mitotic spindle organizing protein 1)
- NAALAD2 (N-acetylated alpha-linked acidic dipeptidase 2)
- NYAP1 (neuronal tyrosine phosphorylated phosphoinositide-3-kinase adaptor 1)
- PALLD (palladin, cytoskeletal associated protein)
- PEG10 (paternally expressed 10)
- PGRMC1 (progesterone receptor membrane component 1)
- PLS3 (plastin 3)
- POFUT2 (protein O-fucosyltransferase 2)
- PRODH (proline dehydrogenase 1)
- PRPS1 (phosphoribosyl pyrophosphate synthetase 1)
- PRTFDC1 (phosphoribosyl transferase domain containing 1)
- PSMB5 (proteasome 20S subunit beta 5)
- PSMD10 (proteasome 26S subunit, non-ATPase 10)
- PTTG1IP (PTTG1 interacting protein)
- RAB18 (RAB18, member RAS oncogene family)
- RAB23 (RAB23, member RAS oncogene family)
- RAB8B (RAB8B, member RAS oncogene family)
- RAC1 (Rac family small GTPase 1)
- RANGAP1 (Ran GTPase activating protein 1)
- RBX1 (ring-box 1)
- RPGRIP1L (RPGRIP1 like)
- SHKBP1 (SH3KBP1 binding protein 1)
- SLC25A5 (solute carrier family 25 member 5)
- SMARCA1 (SNF2 related chromatin remodeling ATPase 1)
- SNTB2 (syntrophin beta 2)
- SYT6 (synaptotagmin 6)
- TBCD (tubulin folding cofactor D)
- TIPE3 (TNF alpha induced protein 8 like 3)
- TMX3 (thioredoxin related transmembrane protein 3)
- TRAPPC5 (trafficking protein particle complex subunit 5)
- TSEN34 (tRNA splicing endonuclease subunit 34)
- TSPYL1 (TSPY like 1)
- TTC3 (tetratricopeptide repeat domain 3)
- TXN2 (thioredoxin 2)
- TXNRD1 (thioredoxin reductase 1)
- UAP1 (UDP-N-acetylglucosamine pyrophosphorylase 1)
- UBE2H (ubiquitin conjugating enzyme E2 H)
- UTRN (utrophin)
- ZBTB18 (zinc finger and BTB domain containing 18)
- ZMAT2 (zinc finger matrin-type 2)
- ZNHIT2 (zinc finger HIT-type containing 2)
- ZWILCH (zwilch kinetochore protein)

Lower abundance (98):
- COIL (coilin)
- LINC00919 (long independently transcribed non-coding RNA 919)
- ZNF592 (zinc finger protein 592)
- ATXN3 (ataxin 3)
- ACSF2 (acyl-CoA synthetase family member 2)
- PCCB (propionyl-CoA carboxylase subunit beta)
- ZNF512 (zinc finger protein 512)
- LEO1 (LEO1 component of Paf1/RNA polymerase II complex)
- PNKD (PNKD metallo-beta-lactamase domain containing)
- CHURC1 (churchill domain containing 1)
- MYH1 (myosin heavy chain 1)
- SLC6A16 (solute carrier family 6 member 16)
- TRO (trophinin)
- CNTNAP1 (contactin associated protein 1)
- HSPA2 (heat shock protein family A (Hsp70) member 2)
- AGAP3 (ArfGAP with GTPase domain, ankyrin repeat and PH domain 3)
- TAOK2 (TAO kinase 2)
- HDAC4 (histone deacetylase 4)
- DVL2 (dishevelled segment polarity protein 2)
- POLR2D (RNA polymerase II subunit D)
- ZCCHC8 (zinc finger CCHC-type containing 8)
- MRPL40 (mitochondrial ribosomal protein L40)
- NOP14 (NOP14 nucleolar protein)
- MYO7A (myosin VIIA)
- UQCC2 (ubiquinol-cytochrome c reductase complex assembly factor 2)
- CNPY2 (canopy FGF signaling regulator 2)
- ASXL2 (ASXL transcriptional regulator 2)
- SRSF9 (serine and arginine rich splicing factor 9)
- NME3 (NME/NM23 nucleoside diphosphate kinase 3)
- SRSF6 (serine and arginine rich splicing factor 6)
- ENDOG (endonuclease G)
- SHMT1 (serine hydroxymethyltransferase 1)
- OSBP2 (oxysterol binding protein 2)
- TMEM120A (transmembrane protein 120A)
- ADA (adenosine deaminase)
- NSUN5 (NOP2/Sun RNA methyltransferase 5)
- POU6F2 (POU class 6 homeobox 2)
- BMS1 (BMS1 ribosome biogenesis factor)
- UPF2 (UPF2 regulator of nonsense mediated mRNA decay)
- USP29 (ubiquitin specific peptidase 29)
- COG2 (component of oligomeric golgi complex 2)
- NUDT9 (nudix hydrolase 9)
- GSDMD (gasdermin D)
- CHTOP (chromatin target of PRMT1)
- VMA22 (vacuolar ATPase assembly factor VMA22)
- KRT85 (keratin 85)
- FLAD1 (flavin adenine dinucleotide synthetase 1)
- DAAM1 (dishevelled associated activator of morphogenesis 1)
- PDCD4 (programmed cell death 4)
- NKAP (NFKB activating protein)
- RAB4A (RAB4A, member RAS oncogene family)
- VRK3 (VRK serine/threonine kinase 3)
- UBTF (upstream binding transcription factor)
- MCL1 (MCL1 apoptosis regulator, BCL2 family member)
- MRI1 (methylthioribose-1-phosphate isomerase 1)
- VASN (vasorin)
- HPGD (15-hydroxyprostaglandin dehydrogenase)
- NOM1 (nucleolar protein with MIF4G domain 1)
- GRPEL2 (GrpE like 2, mitochondrial)
- MAP2K7 (mitogen-activated protein kinase kinase 7)
- PRC1 (protein regulator of cytokinesis 1)
- HIP1R (huntingtin interacting protein 1 related)
- MCEE (methylmalonyl-CoA epimerase)
- MTHFD2 (methylenetetrahydrofolate dehydrogenase (NADP+ dependent) 2, methenyltetrahydrofolate cyclohydrolase)
- ARL15 (ARF like GTPase 15)
- PIK3R2 (phosphoinositide-3-kinase regulatory subunit 2)
- CDC42BPA (CDC42 binding protein kinase alpha)
- PTP4A2 (protein tyrosine phosphatase 4A2)
- LOC102723922
- DHODH (dihydroorotate dehydrogenase (quinone))
- AIRIM (AFG2 interacting ribosome maturation factor)
- TMEM126B (transmembrane protein 126B)
- EDEM3 (ER degradation enhancing alpha-mannosidase like protein 3)
- RNF170 (ring finger protein 170)
- METAP2 (methionyl aminopeptidase 2)
- EEIG2 (EEIG family member 2)
- C8orf88 (chromosome 8 open reading frame 88)
- DHX37 (DEAH-box helicase 37)
- MAFA (MAF bZIP transcription factor A)
- GEMIN4 (gem nuclear organelle associated protein 4)
- CMSS1 (cms1 ribosomal small subunit homolog)
- CNNM3 (cyclin and CBS domain divalent metal cation transport mediator 3)
- TMED3 (transmembrane p24 trafficking protein 3)
- RBM10 (RNA binding motif protein 10)
- DCAKD (dephospho-CoA kinase domain containing)
- SYNE3 (spectrin repeat containing nuclear envelope family member 3)
- CISD3 (CDGSH iron sulfur domain 3)
- MAP7 (microtubule associated protein 7)
- POSTN (periostin)
- ZNF768 (zinc finger protein 768)
- FADD (Fas associated via death domain)
- MCM10 (minichromosome maintenance 10 replication initiation factor)
- PDCD11 (programmed cell death 11)
- ITM2C (integral membrane protein 2C)
- HMGA1 (high mobility group AT-hook 1)
- BUB1B (BUB1 mitotic checkpoint serine/threonine kinase B)
- COQ9 (coenzyme Q9)
- NUCLEOLIN (nucleolin multifunctional protein)

Set: no-11
Link: https://cellmodelpassports.sanger.ac.uk/passports/SIDM00573
